cell cycle G1/S phase transition
Saccharomyces cerevisiae S288C, Gene Ontology annotations

The cell cycle process by which a cell in G1 phase commits to S phase.

Identifier: GO:0044843
Parent terms: is a cell cycle phase transition
Child terms with annotated genes: G1/S transition of mitotic cell cycle (63)
Aspect: biological process
Evidence codes: NAS non-traceable author statement

Genes annotated directly (2):
- PHO85 (cyclin-dependent serine/threonine-protein kinase PHO85): involved in, NAS PMID:14688790
- PCL2 (cyclin PCL2): involved in, NAS PMID:14688790

Complexes and other annotated entities (1):
- PCL2-PHO85 kinase complex: involved in, NAS PMID:14688790

Further genes annotated to more specific terms (62):
- MBP1 (transcription factor MBP1)
- YRB1 (Ran GTPase-binding protein YRB1)
- WHI5 (transcriptional repressor WHI5)
- MSA1 (Msa1p)
- PCL9 (Pcl9p)
- SAP4 (Sap4p)
- RRD1 (peptidylprolyl isomerase RRD1)
- SPT6 (chromatin-remodeling histone chaperone SPT6)
- HIR3 (Hir3p)
- SRL3 (DNA-binding protein SRL3)
- CLB2 (B-type cyclin CLB2)
- CTR9 (Ctr9p)
- MET30 (ubiquitin-binding SDF ubiquitin ligase complex subunit MET30)
- SAP190 (Sap190p)
- FKH1 (forkhead family transcription factor FKH1)
- SKP1 (SCF ubiquitin ligase subunit SKP1)
- BCK2 (Bck2p)
- CLB4 (B-type cyclin CLB4)
- RME1 (Rme1p)
- STB1 (Stb1p)
- YOX1 (Yox1p)
- YAR1 (Yar1p)
- XBP1 (Xbp1p)
- CLB5 (B-type cyclin CLB5)
- CDC28 (cyclin-dependent serine/threonine-protein kinase CDC28)
- CLB6 (B-type cyclin CLB6)
- KDX1 (putative protein kinase KDX1)
- PTK2 (protein kinase PTK2)
- CLB3 (B-type cyclin CLB3)
- SWI4 (SBF complex DNA-binding subunit SWI4)
- FKH2 (forkhead family transcription factor FKH2)
- YHP1 (Yhp1p)
- MSA2 (Msa2p)
- VHS1 (putative serine/threonine protein kinase VHS1)
- SAP155 (Sap155p)
- ACE2 (DNA-binding transcription factor ACE2)
- CDC4 (SCF ubiquitin ligase complex subunit CDC4)
- SHS1 (septin SHS1)
- SAT4 (serine/threonine protein kinase SAT4)
- CLN2 (cyclin CLN2)
- PAF1 (Paf1p)
- SIT4 (type 2A-related serine/threonine-protein phosphatase SIT4)
- NRM1 (Nrm1p)
- CLN3 (cyclin CLN3)
- SWI5 (DNA-binding transcription factor SWI5)
- CDC34 (SCF E2 ubiquitin-protein ligase catalytic subunit CDC34)
- CDC53 (cullin CDC53)
- CLB1 (B-type cyclin CLB1)
- PPH21 (phosphoprotein phosphatase 2A catalytic subunit PPH21)
- RPD3 (histone deacetylase RPD3)
- HRT1 (SCF ubiquitin ligase complex subunit HRT1)
- PCL1 (Pcl1p)
- PPH22 (phosphoprotein phosphatase 2A catalytic subunit PPH22)
- CLN1 (cyclin CLN1)
- SWI6 (transcriptional regulator SWI6)
- GRR1 (SCF ubiquitin ligase complex subunit GRR1)
- HPC2 (Hpc2p)
- CDC6 (AAA family ATPase CDC6)
- SAP185 (Sap185p)
- CIP1 (Cip1p)
- HOS3 (histone deacetylase)
- SIC1 (cyclin-dependent protein serine/threonine kinase inhibiting protein SIC1)
